# isopentenyl-diphosphate delta-isomerase activity

Organism: Danio rerio
Source: Gene Ontology annotations
Aspect: molecular function
Evidence codes: IBA biological aspect of ancestor; IEA electronic annotation

Catalysis of the reaction: isopentenyl diphosphate = dimethylallyl diphosphate.

Genes annotated directly (1):
- idi1 (isopentenyl-diphosphate delta isomerase 1): enables, IEA; IBA

Identifier: GO:0004452
Synonyms: isopentenyl-diphosphate D-isomerase activity
Parent terms: is a intramolecular oxidoreductase activity, transposing C=C bonds
